Organism: Homo sapiens
Source: miEAA, NPInter mature

microRNAs (39):
- hsa-miR-892c-3p
- hsa-miR-429
- hsa-miR-320d
- hsa-miR-299-3p
- hsa-miR-320c
- hsa-miR-200c-3p
- hsa-miR-410-3p
- hsa-miR-142-3p
- hsa-miR-362-5p
- hsa-miR-670-5p
- hsa-miR-494-3p
- hsa-miR-452-3p
- hsa-miR-132-3p
- hsa-miR-18a-3p
- hsa-miR-138-2-3p
- hsa-miR-202-3p
- hsa-miR-219a-5p
- hsa-miR-376c-3p
- hsa-miR-500b-5p
- hsa-miR-320b
- hsa-miR-140-3p
- hsa-miR-212-5p
- hsa-miR-181b-3p
- hsa-miR-532-3p
- hsa-miR-218-1-3p
- hsa-miR-144-3p
- hsa-miR-5590-3p
- hsa-miR-371a-3p
- hsa-miR-329-3p
- hsa-miR-200b-5p
- hsa-miR-382-5p
- hsa-miR-21-3p
- hsa-miR-4782-5p
- hsa-miR-4676-3p
- hsa-miR-224-5p
- hsa-miR-4429
- hsa-miR-377-3p
- hsa-miR-18b-5p
- hsa-miR-590-3p

microRNA set: NONHSAG010809
